Disease: Vestibular Diseases
Species: Homo sapiens
Database: DisGeNET, all sources
UMLS: C0042594
Class: Disease or Syndrome

Score 0.3 or more (7):
ATP1A1, GSTP1, GSTZ1, NOS3, ESPN, SRRM4, OC90

Score 0.1 to 0.3 (1):
- KCNA10 (potassium voltage-gated channel subfamily A member 10)

Score below 0.1, mostly text-mined (2):
COCH, PERCC1
